nuclear receptor-mediated steroid hormone signaling pathway
Danio rerio, Gene Ontology annotations

A nuclear receptor-mediated signaling pathway initiated by a steroid binding to an intracellular receptor of the nuclear receptor protein family, and ending with regulation of a downstream cellular process, e.g. transcription.

Identifier: GO:0030518
Synonyms: intracellular steroid hormone receptor signaling pathway
Parent terms: is a steroid hormone receptor signaling pathway; is a nuclear receptor-mediated signaling pathway
Child terms with annotated genes: estrogen receptor signaling pathway (4); androgen receptor signaling pathway (1); progesterone receptor signaling pathway (1)
Aspect: biological process
Evidence codes: IEA electronic annotation

Genes annotated directly: involved in, IEA (16):
- abhd2a (abhydrolase domain containing 2, acylglycerol lipase a)
- abhd2b (abhydrolase domain containing 2, acylglycerol lipase b)
- esrra (estrogen related receptor alpha)
- esrrb (estrogen related receptor beta)
- esrrga (estrogen related receptor gamma a)
- esrrgb (estrogen related receptor gamma b)
- hnf4g (hepatocyte nuclear factor 4, gamma)
- nr1i2 (nuclear receptor subfamily 1, group I, member 2)
- paqr7a (progestin and adipoQ receptor family member VII, a)
- paqr7b (progestin and adipoQ receptor family member VII, b)
- rxraa (retinoid X receptor, alpha a)
- rxrab (retinoid x receptor, alpha b)
- rxrba (retinoid x receptor, beta a)
- rxrbb (retinoid x receptor, beta b)
- rxrga (retinoid x receptor, gamma a)
- rxrgb (retinoid X receptor, gamma b)

Further genes annotated to more specific terms (6):
gper1, esr2a, src, esr1, rwdd1, esr2b
